Organism: Caenorhabditis elegans
Source: WormEnrichr library Phenotype AutoRIF
Set type: genes linked to the term through PubMed papers that mention both

Genes (10):
- unc-115 (Actin-binding lim zn-finger protein limatin involved in axon guidance)
- nmr-1 (LITAF domain-containing protein)
- rpm-1 (E3 ubiquitin-protein ligase rpm-1)
- mak-2 (MAP kinase-activated protein kinase mak-2)
- unc-52 (Basement membrane proteoglycan;Basement membrane-specific heparan sulfate proteoglycan core protein;Ig-like domain-containing protein)
- aex-3 (MAP kinase-activating death domain protein)
- epi-1 (Laminin-like protein epi-1)
- C56E6.2 (Ras-related protein Rab-21)
- unc-33 (Amidohydrolase-related domain-containing protein;Protein unc-33)
- unc-44 (AO66 ankyrin;Ankyrin-2;Trans-sialidase;UNC-44;ZU5 domain-containing protein)

Gene set: nervous system development variant
